Organism: Homo sapiens
Source: Human Phenotype Ontology gene annotations

Genes with this phenotype in their diseases (1):
- KCTD7 (potassium channel tetramerization domain containing 7): Progressive myoclonic epilepsy type 3 (ORPHA:263516, occasional)

Phenotype: Chin myoclonus
Involuntary and irregular twitches of the chin.
Identifier: HP:0012462
Synonyms: Geniospasm
Parent terms: is a Myoclonus
